Gene list: ABalap(WBbt:0006101)
Species: Caenorhabditis elegans
Database: WormEnrichr library Anatomic Associations WormBase 2018
Set type: genes associated with an anatomical structure

Genes (16):
ceh-13, ceh-43, cnd-1, egl-18, elt-6, inx-3, mes-3, mrg-1, nhr-2, plp-1, scc-1, sdz-33, sdz-36, sdz-4, sun-1, unc-40
